negative regulation of Rac protein signal transduction (GO:0035021)
Homo sapiens, miEAA, GO Annotations indirect mature

microRNAs (44):
hsa-miR-106b-3p hsa-miR-1237-5p hsa-miR-1260b hsa-miR-1275 hsa-miR-1908-5p hsa-miR-197-3p hsa-miR-26b-5p hsa-miR-30c-5p hsa-miR-3180 hsa-miR-3180-3p hsa-miR-3196 hsa-miR-3928-3p hsa-miR-4447 hsa-miR-4472 hsa-miR-4488 hsa-miR-4525 hsa-miR-4651 hsa-miR-4665-5p hsa-miR-4697-5p hsa-miR-4723-5p hsa-miR-4787-5p hsa-miR-5010-5p hsa-miR-5698 hsa-miR-608 hsa-miR-625-5p
hsa-miR-637 hsa-miR-663a hsa-miR-6752-5p hsa-miR-6756-5p hsa-miR-6766-5p hsa-miR-6787-5p hsa-miR-6816-5p hsa-miR-6825-5p hsa-miR-6842-5p hsa-miR-6846-5p hsa-miR-6848-5p hsa-miR-6870-5p hsa-miR-7106-5p hsa-miR-7110-5p hsa-miR-7111-5p hsa-miR-765 hsa-miR-766-5p hsa-miR-92a-2-5p hsa-miR-92a-3p
